# acid-amino acid ligase activity

Organism: Arabidopsis thaliana
Source: Gene Ontology annotations
Aspect: molecular function
Evidence codes: IBA biological aspect of ancestor; IDA direct assay; IEA electronic annotation

Catalysis of the ligation of an acid to an amino acid via a carbon-nitrogen bond, with the concomitant hydrolysis of the diphosphate bond in ATP or a similar triphosphate.

Genes annotated directly (1):
- AT1G23160 (Auxin-responsive GH3 family protein): enables, IDA PMID:31575658; IBA

Genes annotated directly: enables, IBA (16):
AT1G48660, AT1G48670, AT5G13350, AT5G13360, AT5G13370, AT5G13380, AT5G51470, BRU6, DFL2, GH3.1, GH3.17, GH3.3, GH3.4, GH3.9, JAR1, PBS3

Genes annotated directly: enables, IEA (5):
DFC, MURE, DFD, GLA1, DFB

Further genes annotated to more specific terms (9):
DFL1, PANC, COAB, AT3G08840, GSH2, GSH1, AT5G02080, PUR7, WES1

Identifier: GO:0016881
Synonyms: peptide synthase activity
Parent terms: is a ligase activity, forming carbon-nitrogen bonds
Child terms with annotated genes: tetrahydrofolylpolyglutamate synthase activity (4); glutamate-cysteine ligase activity (1); glutathione synthase activity (1); pantoate-beta-alanine ligase activity (1); phosphopantothenate--cysteine ligase activity (2); phosphoribosylaminoimidazolesuccinocarboxamide synthase activity (1); D-alanine-D-alanine ligase activity (1); dihydrofolate synthase activity (1); indole-3-acetic acid amido synthetase activity (6); N-(4-aminobenzoyl)-L-glutamate synthetase activity (1); N-benzoyl-L-glutamate synthetase activity (1); N-vanillate-L-glutamate synthetase activity (1); N-(4-hydroxybenzoyl)-L-glutamate synthetase activity (1); jasmonoyl-L-amino acid ligase activity (1)
